Organism: Homo sapiens
Source: PathWhiz, Enrichment Map gene sets

Genes (21):
- ACAT2 (acetyl-CoA acetyltransferase 2)
- CYP51A1 (cytochrome P450 family 51 subfamily A member 1)
- DHCR24 (24-dehydrocholesterol reductase)
- EBP (EBP cholestenol delta-isomerase)
- FDFT1 (farnesyl-diphosphate farnesyltransferase 1)
- FDPS (farnesyl diphosphate synthase)
- GGPS1 (geranylgeranyl diphosphate synthase 1)
- HMGCR (3-hydroxy-3-methylglutaryl-CoA reductase)
- HSD17B7 (hydroxysteroid 17-beta dehydrogenase 7)
- IDI1 (isopentenyl-diphosphate delta isomerase 1)
- LIPA (lipase A, lysosomal acid type)
- LSS (lanosterol synthase)
- MSMO1 (methylsterol monooxygenase 1)
- MVD (mevalonate diphosphate decarboxylase)
- MVK (mevalonate kinase)
- NSDHL (NAD(P) dependent 3-beta-hydroxysteroid dehydrogenase NSDHL)
- PMVK (phosphomevalonate kinase)
- SC5D (sterol-C5-desaturase)
- SOAT1 (sterol O-acyltransferase 1)
- SQLE (squalene epoxidase)
- TM7SF2 (transmembrane 7 superfamily member 2)

Pathway: Simvastatin Action Pathway
Identifier: PW000127
